negative regulation of calcium ion-dependent exocytosis
Gallus gallus, Gene Ontology annotations

Any process that stops, prevents, or reduces the frequency, rate or extent of calcium ion-dependent exocytosis.

Identifier: GO:0045955
Synonyms: down regulation of calcium ion-dependent exocytosis; down-regulation of calcium ion-dependent exocytosis; downregulation of calcium ion-dependent exocytosis
Parent terms: is a regulation of calcium ion-dependent exocytosis; is a negative regulation of regulated secretory pathway
Regulates: negatively regulates calcium-ion regulated exocytosis
Aspect: biological process
Evidence codes: IBA biological aspect of ancestor; IEA electronic annotation

Genes annotated directly (1):
- CBARP (CACN beta subunit associated regulatory protein): involved in, IBA; IEA
